Organism: Caenorhabditis elegans
Source: WormEnrichr library RNAi Phenotypes WormBase 2018
Set type: genes associated with a phenotype

Genes (28):
- vps-34 (Phosphatidylinositol 3-kinase catalytic subunit type 3)
- clh-5 (Chloride channel protein)
- acaa-2 (3-ketoacyl-CoA thiolase, mitochondrial)
- cup-5 (Polycystin cation channel PKD1/PKD2 domain-containing protein)
- mca-3 (Calcium-transporting ATPase)
- F21D9.4 (YitH/HolE acetyltransferase (GNAT) domain-containing protein)
- daf-16 (Forkhead box protein O)
- lgc-26 (Acetylcholine receptor-like protein cup-4)
- vps-54 (Vacuolar protein sorting-associated protein 54)
- famh-161 (Protein fam-161)
- mtm-9 (Myotubularin-related protein 9)
- eea-1 (FYVE-type domain-containing protein)
- del-6 (Amiloride-sensitive sodium channel)
- unc-108 (Ras-related protein Rab-2)
- cup-4 (Acetylcholine receptor-like protein cup-4)
- hsf-1 (Heat shock transcription factor hsf-1)
- rme-1 (Dynamin-type G domain-containing protein)
- sec-8 (Exocyst complex component 4)
- wdfy-2 (WD repeat and FYVE domain-containing protein 2)
- par-6 (Partitioning defective protein 6)
- sec-5 (Exocyst complex component 2)
- cat-4 (GTP cyclohydrolase 1)
- par-3 (PDZ domain-containing protein;Partitioning defective protein 3)
- cup-2 (Derlin-1)
- mtm-3 (Phosphatidylinositol-3,5-bisphosphate 3-phosphatase MTMR3)
- cdc-42 (Cell division control protein 42 homolog)
- R13A5.15 (Serpentine receptor class gamma)
- mtm-6 (Phosphatidylinositol-3,5-bisphosphate 3-phosphatase MTMR6;phosphatidylinositol-3,5-bisphosphate 3-phosphatase)

Gene list: coelomocyte uptake defective WBPhenotype:0001426
